Organism: Mus musculus
Source: Gene Ontology annotations
Aspect: biological process
Evidence codes: IMP mutant phenotype

Genes annotated directly (1):
- Gnas (GNAS complex locus): acts upstream of or within, IMP PMID:15797856

GO term: post-embryonic body morphogenesis
The process in which the anatomical structures of the post-embryonic soma are generated and organized.
Identifier: GO:0040032
Parent terms: is a post-embryonic animal morphogenesis; is a body morphogenesis
